Organism: Homo sapiens
Source: Harmonizome dataset GO Cellular Component Annotations 2015
Set type: cellular component

Genes (1):
CDC45

Gene list: dna replication preinitiation complex
A protein-DNA complex assembled at eukaryotic DNA replication origins immediately prior to the initiation of DNA replication. The preinitiation complex is formed by the assembly of additional proteins onto an existing prereplicative complex. In budding yeast, the additional proteins include Cdc45p, Sld2p, Sld3p, Dpb11p, DNA polymerases, and others; in fission yeast the GINS complex is present. (Gene Ontology, GO_0031261)
Link: http://amigo.geneontology.org/amigo/term/GO:0031261
